# omeprazole pharmacodynamics pathway

Organism: Homo sapiens
Source: Rat Genome Database Pathway Ontology annotations
Evidence codes: EXP inferred from experiment

The pathway of omeprazole-target interaction and of the biochemical or physiological responses to drug. Omeprazole is a representative compound of a class of proton pump inhibitors used in the treatment of acid-related disorders. Genetic variations can cause differences in the response of the organism to the drug.

Genes annotated directly: EXP from SMPDB (11):
SLC26A3 SSTR4 ATP4B GAST ATP4A CHRM3 SST CA1 CLIC2 HRH2 CCKBR

Identifier: PW:0000769
Parent terms: is a omeprazole drug pathway
